Abnormal Nervous System Electrophysiology MP:0002272
Mus musculus, Enrichr library MGI Mammalian Phenotype Level 4 2024

Set type: genes associated with a phenotype
Resource: http://www.informatics.jax.org/

Genes (111):
- Gclm (glutamate-cysteine ligase, modifier subunit)
- Grin1 (glutamate receptor, ionotropic, NMDA1 (zeta 1))
- Gpr139 (G protein-coupled receptor 139)
- Slc6a4 (solute carrier family 6 (neurotransmitter transporter, serotonin), member 4)
- Scn10a (sodium channel, voltage-gated, type X, alpha)
- Prkn (parkin RBR E3 ubiquitin protein ligase)
- Runx3 (runt related transcription factor 3)
- Ctcf (CCCTC-binding factor)
- Gprin3 (GPRIN family member 3)
- Asic2 (acid-sensing ion channel 2)
- S1pr2 (sphingosine-1-phosphate receptor 2)
- Glra1 (glycine receptor, alpha 1 subunit)
- Tph2 (tryptophan hydroxylase 2)
- Slc6a9 (solute carrier family 6 (neurotransmitter transporter, glycine), member 9)
- Cacna1b (calcium channel, voltage-dependent, N type, alpha 1B subunit)
- Rgs2 (regulator of G-protein signaling 2)
- Gabbr1 (gamma-aminobutyric acid type B receptor subunit 1)
- Grm1 (glutamate receptor, metabotropic 1)
- Dgkg (diacylglycerol kinase, gamma)
- Slc5a3 (solute carrier family 5 (inositol transporters), member 3)
- Scn1b (sodium channel, voltage-gated, type I, beta)
- Jakmip1 (janus kinase and microtubule interacting protein 1)
- Chrm1 (cholinergic receptor, muscarinic 1, CNS)
- Reep1 (receptor accessory protein 1)
- Tafa4 (TAFA chemokine like family member 4)
- Atp1a2 (ATPase, Na+/K+ transporting, alpha 2 polypeptide)
- Hcn4 (hyperpolarization-activated, cyclic nucleotide-gated K+ 4)
- Gabbr2 (gamma-aminobutyric acid type B receptor subunit 2)
- Pink1 (PTEN induced putative kinase 1)
- Cacna2d2 (calcium channel, voltage-dependent, alpha 2/delta subunit 2)
- Scn11a (sodium channel, voltage-gated, type XI, alpha)
- Sst (somatostatin)
- Arx (aristaless related homeobox)
- Shank3 (SH3 and multiple ankyrin repeat domains 3)
- Epb41l3 (erythrocyte membrane protein band 4.1 like 3)
- Maoa (monoamine oxidase A)
- Plcl1 (phospholipase C-like 1)
- Gphn (gephyrin)
- Fgf14 (fibroblast growth factor 14)
- Sptbn2 (spectrin beta, non-erythrocytic 2)
- Pacsin1 (protein kinase C and casein kinase substrate in neurons 1)
- Atpsckmt (ATP synthase C subunit lysine N-methyltransferase)
- Scn2a (sodium channel, voltage-gated, type II, alpha)
- Coq8a (coenzyme Q8A)
- Supt16 (SPT16, facilitates chromatin remodeling subunit)
- Bdnf (brain derived neurotrophic factor)
- Trpv1 (transient receptor potential cation channel, subfamily V, member 1)
- Kcna2 (potassium voltage-gated channel, shaker-related subfamily, member 2)
- Fzd2 (frizzled class receptor 2)
- Cdkl5 (cyclin dependent kinase like 5)
- Grik1 (glutamate receptor, ionotropic, kainate 1)
- Mecp2 (methyl CpG binding protein 2)
- Senp2 (SUMO/sentrin specific peptidase 2)
- Calb2 (calbindin 2)
- Kcnab2 (potassium voltage-gated channel, shaker-related subfamily, beta member 2)
- Gnaq (guanine nucleotide binding protein, alpha q polypeptide)
- Arc (activity regulated cytoskeletal-associated protein)
- Nalcn (sodium leak channel, non-selective)
- Trpc2 (transient receptor potential cation channel, subfamily C, member 2)
- Slc32a1 (solute carrier family 32 (GABA vesicular transporter), member 1)
- Gpr88 (G-protein coupled receptor 88)
- Kcnq2 (potassium voltage-gated channel, subfamily Q, member 2)
- Il1r1 (interleukin 1 receptor, type I)
- Kcnab1 (potassium voltage-gated channel, shaker-related subfamily, beta member 1)
- Ndn (necdin, MAGE family member)
- Tmem74 (transmembrane protein 74)
- Trpc3 (transient receptor potential cation channel, subfamily C, member 3)
- Kcnj10 (potassium inwardly-rectifying channel, subfamily J, member 10)
- Gria4 (glutamate receptor, ionotropic, AMPA4 (alpha 4))
- Prx (periaxin)
- Cacna1i (calcium channel, voltage-dependent, alpha 1I subunit)
- Gabrr1 (gamma-aminobutyric acid type A receptor subunit rho 1)
- Scn2b (sodium channel, voltage-gated, type II, beta)
- Gjd2 (gap junction protein, delta 2)
- Ryr2 (ryanodine receptor 2, cardiac)
- Cul3 (cullin 3)
- Chn1 (chimerin 1)
- Gsn (gelsolin)
- Asic3 (acid-sensing ion channel 3)
- Mchr1 (melanin-concentrating hormone receptor 1)
- Kcnt1 (potassium channel, subfamily T, member 1)
- Scn1a (sodium channel, voltage-gated, type I, alpha)
- Hcn1 (hyperpolarization activated cyclic nucleotide gated potassium channel 1)
- Calb1 (calbindin 1)
- Clock (clock circadian regulator)
- Gad1 (glutamate decarboxylase 1)
- Ap3m2 (adaptor-related protein complex 3, mu 2 subunit)
- Gabrd (gamma-aminobutyric acid (GABA) A receptor, subunit delta)
- Kcna1 (potassium voltage-gated channel, shaker-related subfamily, member 1)
- Kcna5 (potassium voltage-gated channel, shaker-related subfamily, member 5)
- Hcrt (hypocretin)
- Slc12a5 (solute carrier family 12, member 5)
- Scn8a (sodium channel, voltage-gated, type VIII, alpha)
- Zfhx2 (zinc finger homeobox 2)
- Gabrg2 (gamma-aminobutyric acid type A receptor, subunit gamma 2)
- Kctd12 (potassium channel tetramerisation domain containing 12)
- Abcd2 (ATP-binding cassette, sub-family D member 2)
- Chrnb2 (cholinergic receptor nicotinic beta 2 subunit)
- Tacr1 (tachykinin receptor 1)
- Cacna1a (calcium channel, voltage-dependent, P/Q type, alpha 1A subunit)
- Ube3a (ubiquitin protein ligase E3A)
- Frmd5 (FERM domain containing 5)
- Btbd9 (BTB domain containing 9)
- Fgd4 (FYVE, RhoGEF and PH domain containing 4)
- Gria2 (glutamate receptor, ionotropic, AMPA2 (alpha 2))
- Scn9a (sodium channel, voltage-gated, type IX, alpha)
- Kcnc2 (potassium voltage gated channel, Shaw-related subfamily, member 2)
- Chd8 (chromodomain helicase DNA binding protein 8)
- Hcn2 (hyperpolarization-activated, cyclic nucleotide-gated K+ 2)
- Dlgap4 (DLG associated protein 4)
- Sh3rf2 (SH3 domain containing ring finger 2)
